SOX17 (SRY-box transcription factor 17) (part 2 of 3)
Homo sapiens, GTRD 20.06

Method: at least one ChIP-seq meta-cluster of the factor in the promoter, -1000 to +100 bp from the transcription start site

Bound genes, continued:
ENSG00000249743, ENSG00000249916, ENSG00000250045, ENSG00000250061, ENSG00000250222, ENSG00000250299, ENSG00000250376, ENSG00000250437, ENSG00000250613, ENSG00000250629, ENSG00000250666, ENSG00000250961, ENSG00000251066, ENSG00000251131, ENSG00000251151, ENSG00000251182, ENSG00000251301, ENSG00000251396, ENSG00000251504, ENSG00000251526, ENSG00000251529, ENSG00000251605, ENSG00000251614, ENSG00000252190, ENSG00000252993,
ENSG00000253102, ENSG00000253196, ENSG00000253266, ENSG00000253320, ENSG00000253330, ENSG00000253341, ENSG00000253379, ENSG00000253395, ENSG00000253455, ENSG00000253516, ENSG00000253552, ENSG00000253603, ENSG00000253653, ENSG00000253660, ENSG00000253688, ENSG00000253695, ENSG00000253899, ENSG00000254064, ENSG00000254103, ENSG00000254233, ENSG00000254286, ENSG00000254308, ENSG00000254309, ENSG00000254367, ENSG00000254427,
ENSG00000254456, ENSG00000254601, ENSG00000254732, ENSG00000254762, ENSG00000254789, ENSG00000254791, ENSG00000254886, ENSG00000255045, ENSG00000255088, ENSG00000255104, ENSG00000255109, ENSG00000255139, ENSG00000255226, ENSG00000255234, ENSG00000255443, ENSG00000255508, ENSG00000255517, ENSG00000255551, ENSG00000255703, ENSG00000255864, ENSG00000255921, ENSG00000255947, ENSG00000255958, ENSG00000255966, ENSG00000256004,
ENSG00000256030, ENSG00000256044, ENSG00000256100, ENSG00000256164, ENSG00000256377, ENSG00000256407, ENSG00000256500, ENSG00000256552, ENSG00000256591, ENSG00000256594, ENSG00000256637, ENSG00000256661, ENSG00000256861, ENSG00000256913, ENSG00000256969, ENSG00000257179, ENSG00000257379, ENSG00000257426, ENSG00000257464, ENSG00000257503, ENSG00000257512, ENSG00000257520, ENSG00000257830, ENSG00000257847, ENSG00000257953,
ENSG00000258111, ENSG00000258114, ENSG00000258325, ENSG00000258457, ENSG00000258465, ENSG00000258535, ENSG00000258537, ENSG00000258571, ENSG00000258658, ENSG00000258674, ENSG00000258677, ENSG00000258728, ENSG00000258740, ENSG00000258754, ENSG00000258776, ENSG00000258790, ENSG00000258864, ENSG00000258924, ENSG00000258957, ENSG00000259060, ENSG00000259130, ENSG00000259132, ENSG00000259164, ENSG00000259370, ENSG00000259372,
ENSG00000259374, ENSG00000259467, ENSG00000259522, ENSG00000259564, ENSG00000259687, ENSG00000259702, ENSG00000259784, ENSG00000259899, ENSG00000259943, ENSG00000260101, ENSG00000260170, ENSG00000260219, ENSG00000260493, ENSG00000260650, ENSG00000260795, ENSG00000260851, ENSG00000260927, ENSG00000261067, ENSG00000261208, ENSG00000261227, ENSG00000261265, ENSG00000261348, ENSG00000261423, ENSG00000261431, ENSG00000261459,
ENSG00000261832, ENSG00000262001, ENSG00000262099, ENSG00000263082, ENSG00000263212, ENSG00000263311, ENSG00000263917, ENSG00000263963, ENSG00000264031, ENSG00000264116, ENSG00000264345, ENSG00000264630, ENSG00000264772, ENSG00000264914, ENSG00000264920, ENSG00000265342, ENSG00000266149, ENSG00000266184, ENSG00000266282, ENSG00000266441, ENSG00000267001, ENSG00000267002, ENSG00000267022, ENSG00000267144, ENSG00000267146,
ENSG00000267173, ENSG00000267245, ENSG00000267265, ENSG00000267360, ENSG00000267375, ENSG00000267383, ENSG00000267506, ENSG00000267530, ENSG00000267581, ENSG00000267628, ENSG00000267653, ENSG00000267858, ENSG00000267952, ENSG00000268061, ENSG00000268163, ENSG00000268266, ENSG00000268400, ENSG00000268510, ENSG00000268620, ENSG00000268744, ENSG00000268750, ENSG00000269026, ENSG00000269107, ENSG00000269307, ENSG00000269590,
ENSG00000269681, ENSG00000269921, ENSG00000270024, ENSG00000270257, ENSG00000270316, ENSG00000270437, ENSG00000270604, ENSG00000270612, ENSG00000270665, ENSG00000270685, ENSG00000270748, ENSG00000270798, ENSG00000271040, ENSG00000271284, ENSG00000271654, ENSG00000271714, ENSG00000271853, ENSG00000271855, ENSG00000271938, ENSG00000272086, ENSG00000272145, ENSG00000272162, ENSG00000272205, ENSG00000272274, ENSG00000272459,
ENSG00000272524, ENSG00000272562, ENSG00000272617, ENSG00000272663, ENSG00000272677, ENSG00000272853, ENSG00000272869, ENSG00000272888, ENSG00000272989, ENSG00000273004, ENSG00000273049, ENSG00000273259, ENSG00000273472, ENSG00000273734, ENSG00000274430, ENSG00000274637, ENSG00000274664, ENSG00000274760, ENSG00000275198, ENSG00000275387, ENSG00000276074, ENSG00000276089, ENSG00000276105, ENSG00000276418, ENSG00000276427,
ENSG00000276690, ENSG00000276784, ENSG00000277108, ENSG00000277563, ENSG00000277602, ENSG00000278013, ENSG00000278200, ENSG00000278292, ENSG00000278513, ENSG00000278683, ENSG00000278963, ENSG00000278966, ENSG00000279007, ENSG00000279048, ENSG00000279056, ENSG00000279084, ENSG00000279126, ENSG00000279140, ENSG00000279161, ENSG00000279183, ENSG00000279198, ENSG00000279268, ENSG00000279302, ENSG00000279329, ENSG00000279340,
ENSG00000279362, ENSG00000279376, ENSG00000279407, ENSG00000279409, ENSG00000279412, ENSG00000279448, ENSG00000279469, ENSG00000279524, ENSG00000279533, ENSG00000279581, ENSG00000279648, ENSG00000279650, ENSG00000279692, ENSG00000279701, ENSG00000279711, ENSG00000279781, ENSG00000279811, ENSG00000279825, ENSG00000279845, ENSG00000279865, ENSG00000279879, ENSG00000279901, ENSG00000279988, ENSG00000280002, ENSG00000280028,
ENSG00000280107, ENSG00000280120, ENSG00000280127, ENSG00000280135, ENSG00000280138, ENSG00000280151, ENSG00000280158, ENSG00000280163, ENSG00000280186, ENSG00000280217, ENSG00000280225, ENSG00000280230, ENSG00000280264, ENSG00000280270, ENSG00000280295, ENSG00000280321, ENSG00000280331, ENSG00000280347, ENSG00000280426, ENSG00000280435, ENSG00000280447, ENSG00000280717, ENSG00000280987, ENSG00000281325, ENSG00000281501,
ENSG00000281873, ENSG00000282097, ENSG00000282718, ENSG00000282836, ENSG00000282897, ENSG00000283156, ENSG00000283189, ENSG00000283201, ENSG00000283422, ENSG00000283580, ENSG00000283635, ENTPD1-AS1, ENTPD3-AS1, ENTR1, EOLA1, EOLA1-DT, EP300, EP400P1, EPB41L1, EPB41L4A, EPC1-AS1, EPC2, EPCAM, EPHA4, EPHB1,
EPHB3, EPM2AIP1, EPN2, EPS8L1, EPS8L2, EPSTI1, ERAL1, ERAP1, ERBB4, ERBIN, ERC1, ERCC6, ERGIC2, ERH, ERI3, ERMN, ERP27, ERVH48-1, ERVK3-1, ERVW-1, ESCO2, ESPN, ESRG, ESRP1, ETAA1,
ETHE1, ETNK2, ETS1-AS1, ETV1, ETV4, ETV5, ETV6, EVA1CP1, EVI5L, EVL, EWSR1, EXD2, EXD3, EXOC4, EXOC5, EXOC6B, EXOC7, EXOSC10, EXOSC2, EXOSC3, EXOSC4, EXOSC8, EXOSC9, EXPH5, EXTL3,
EYA1, EYA2, F11, F2RL1, FADS1, FADS2, FADS3, FAF2, FAM114A2, FAM117A, FAM120B, FAM124B, FAM131A, FAM13A, FAM13C, FAM151A, FAM162A, FAM162B, FAM163B, FAM168A, FAM169A, FAM171A1, FAM171A2, FAM174B, FAM186A,
FAM193B, FAM204A, FAM220A, FAM222B, FAM227A, FAM227B, FAM228B, FAM234B, FAM236C, FAM3A, FAM3C, FAM47E, FAM53A, FAM86B2-DT, FANCM, FAP, FAR1, FARP1, FARSA, FASTK, FASTKD1, FASTKD5, FBL, FBLN5, FBN1,
FBN3, FBP1, FBXL12, FBXL18, FBXL19, FBXL19-AS1, FBXO11, FBXO21, FBXO22, FBXO24, FBXO28, FBXO31, FBXO36, FBXO38, FBXO42, FBXO45, FBXO48, FBXW7, FBXW8, FCGRT, FCRL5, FDPS, FDX2, FEM1A, FEM1B,
FEN1, FER, FER1L6-AS1, FERMT1, FERMT2, FERRY3, FES, FGD4, FGD5-AS1, FGD6, FGF10, FGF19, FGFR1, FGFR2, FGFR4, FGFRL1, FHIT, FHL1P1, FHL2, FIBCD1, FIBP, FIG4, FIGN, FIGNL2, FILIP1,
FILIP1L, FIZ1, FKBP3, FKBP4, FKBP9, FKBP9P1, FKRP, FLAD1, FLJ16779, FLNB, FLNB-AS1, FLT1, FLVCR2, FMC1, FMC1-LUC7L2, FMN1, FMNL3, FNBP4, FNDC1, FNDC4, FOLR1, FOSL2, FOXA1, FOXN2, FOXN3,
FOXN3-AS1, FOXP1, FPR2, FRA10AC1, FRAS1, FRAT1, FRAT2, FRG1CP, FRMD4B, FRMD6, FRMPD2, FSAF1, FSCN1, FTO, FTSJ3, FUBP1, FUT8, FUZ, FXR2, FXYD5, FXYD6, FZD1, G3BP2, GAB2, GAB3,
GABBR1, GABBR2, GABPA, GABPB1, GABPB2, GABRB3, GABRP, GACAT3, GAD1, GADD45A, GADD45GIP1, GADL1, GALC, GALK2, GALNT10, GALNT17, GALNT2, GALNT6, GALNT8, GALNTL5, GALNTL6, GALT, GAN, GANAB, GANC,
GAPDH, GAPDHP53, GARIN1B, GARNL3, GART, GAS1, GAS1RR, GAS2, GAS5, GATA2, GATA6, GATA6-AS1, GATAD2A, GATB, GATM, GAU1, GBA1, GBA1LP, GCA, GCK, GCNT2, GDE1, GDF5, GDI2, GDPD5,
GEMIN6, GEMIN7, GET3, GET4, GFER, GFI1B, GFM2, GFOD2, GFPT1, GFPT2, GGA3, GGPS1, GHITM, GHRHR, GID4, GIGYF2, GIN1, GINS4, GIP, GIPC2, GIT2, GJC2, GK5, GLG1, GLIPR1L1,
GLIPR1L2, GLIS3, GLO1, GLOD4, GLRX, GLRX3, GLRX3P1, GLT8D2, GLTC1, GLTP, GLUD1P3, GLUL, GLYATL1-AS1, GMEB1, GMFB, GMPR, GNA12, GNAL, GNE, GNG5, GNL3L, GNPAT, GOLGA2P5, GOLGA3, GOLGA4-AS1,
GOLGA5, GOLGA7, GOLPH3, GOPC, GORAB-AS1, GOSR1, GOT1L1, GP2, GPALPP1, GPAT4, GPATCH3, GPATCH4, GPBAR1, GPBP1, GPBP1L1, GPC1, GPC2, GPER1, GPIHBP1, GPM6B, GPR107, GPR137, GPR151, GPR156, GPR176,
GPR176-DT, GPR19, GPR39, GPR55, GPRC5A, GPRC5B, GPRIN2, GPX2, GRAMD2A, GRAMD2B, GRAMD4, GRAP2, GRB10, GRB2, GREB1, GRHL2-DT, GRHL3, GRK6, GRM4, GRPEL2, GRWD1, GSAP, GSC, GSE1, GSE1-AS1,
GSN, GSTA3, GSTCD, GSTO1, GTF2A1, GTF2E1, GTF2F2, GTF2H4, GTF2IRD1, GTF3C2, GTF3C2-AS2, GTF3C3, GTF3C5, GTF3C6, GTPBP3, GTPBP8, GUCD1, GUF1, GUSB, GUSBP11, GVQW3, GXYLT1, GYPC, GZMK, H1-9P,
H2AC25, H2AC6, H2BC26, H3-3A, H3-3B, H3C5P, H3C6, H3C9P, H4C8, HACD2, HACL1, HACL2, HADHA, HAGLR, HAPSTR1, HARS1, HARS2, HAS3, HAT1, HAUS1, HBP1, HCFC1, HCFC2, HDAC1, HDAC2,
HDAC4, HDAC4-AS1, HDAC5, HDAC7, HDAC9, HDGF, HDIP1, HDLBP, HEATR1, HEBP2, HECTD3, HECTD4, HECW1, HECW2, HECW2-AS1, HEG1, HELQ, HELZ, HEMK1, HERC5, HERC6, HES4, HESX1, HEXIM2, HEXIM2-AS2,
HGS, HHIP, HHLA2, HIBADH, HIBCH, HIGD2B, HINFP, HIP1R, HIPK1, HIPK1-AS1, HIPK3, HIRA, HIRIP3, HIVEP3, HJV, HK1, HLTF, HLTF-AS1, HM13, HMBOX1, HMGB1, HMGB1P11, HMGB2, HMGCL, HMGN1,
HMGN4, HMGXB3, HMGXB4, HMOX1, HNF1A-AS1, HNRNPA0, HNRNPA1, HNRNPA2B1, HNRNPA3, HNRNPAB, HNRNPD, HNRNPDL, HNRNPH1, HNRNPL, HNRNPM, HNRNPR, HNRNPU, HNRNPUL1, HOOK2, HOXA7, HOXA9, HOXC10, HP1BP3, HPCA, HPCAL1,
HR, HSD11B1, HSD17B11, HSD17B14, HSD17B3, HSD52, HSF1, HSH2D, HSPA12A, HSPA13, HSPA6, HSPA8, HSPA9, HSPB1, HSPB6, HSPBP1, HSPG2, HSPH1, HTRA2, HUNK, HUS1, HUWE1, HYCC2, IBA57, IBA57-DT,
ICAM3, ICE2, ICE2P2, ID1, ID2, ID3, IDH1, IDH1-AS1, IDH3B, IER2, IER3, IFI16, IFIT3, IFNAR2, IFNK, IFRD1, IFT122, IFT56, IFT74, IFTAP, IGDCC3, IGF1, IGF1R, IGF2BP1, IGF2BP3,
IGFBP2, IGFBP6, IGFL2-AS1, IGFL4, IGHMBP2, IGLON5, IGLV9-49, IGSF5, IGSF8, IGSF9, IHO1, IK, IKZF5, IL12B, IL15, IL17RD, IL1B, IL1R1, IL1R2, IL2, IL4, IL4I1, IL5RA, IL6, IL7R,
ILF2, ILF3, ILF3-DT, ILK, IMP4, INAVA, ING1, ING3, ING4, ING5, INHA, INO80B, INO80B-WBP1, INO80E, INPP5B, INPP5F, INSM1, INSYN2B, INTS12, INTS14, INTS4, INTS5, INTS6L, INTS8, INTS9,
IP6K2, IPCEF1, IPO4, IPO8, IPPK, IQANK1, IQCH, IQSEC3, IRAG1, IREB2, IRF1, IRF2, IRF2-DT, ISCU, ISG15, ISG20, ISLR2, IST1, ISY1, ISY1-RAB43, ITFG2, ITFG2-AS1, ITGA6, ITGA9-AS1, ITGAV,
ITGB1, ITGB1-DT, ITGB1BP1, ITGB3BP, ITGB8, ITPA, ITPK1, ITPKB, ITPR1, ITPR3, ITPRID1, ITPRIP, ITSN1, IVNS1ABP, IWS1, JADE3, JAK2, JHY, JMJD4, JPH1, JPT1, JPX, JRK, JSRP1, JUND,
JUP, KANSL2, KAT14, KAT6A, KAT6B, KAT7, KATNB1, KAZN, KBTBD2, KBTBD4, KCNAB1, KCNAB2, KCND1, KCNF1, KCNG3, KCNIP1, KCNIP2-AS1, KCNK1, KCNN2, KCNQ1, KCNQ3, KCNS3, KCTD10, KCTD15, KCTD21-AS1,
KCTD5, KCTD9, KDELR2, KDM1A, KDM2A, KDM2B, KDM3A, KDM4A, KDM4B, KDM4C, KDM4E, KDM5A, KDM5C, KDM8, KEL, KHDC4, KHDRBS1, KIAA0319L, KIAA0586, KIAA1143, KIAA1217, KIAA1328, KIAA1586, KIF15, KIF1A,
KIF1B, KIF20A, KIF20B, KIF21A, KIF22, KIF26B-AS1, KIFBP, KIFC3, KLC1, KLF11, KLF15, KLF5, KLF7, KLHDC3, KLHL10, KLHL2, KLHL20, KLHL24, KLHL28, KLHL6, KLHL6-AS1, KLK11, KLK13, KMT2B, KMT2E,
KMT5AP2, KMT5B, KMT5C, KNL1, KNSTRN, KNTC1, KPNA5, KPTN, KRAS, KREMEN1, KRR1, KRT15, KRT7, KRT8, KRT8P11, KRTAP13-3, KRTAP3-1, KRTAP5-10, KTN1, KU-MEL-3, KXD1, KYAT1, KYAT3, L1TD1, L3MBTL2,
L3MBTL3, LAD1, LAMA3, LAMB1, LAMB3, LAMC1, LAMTOR2, LAMTOR5-AS1, LARP1, LARP7, LARS2, LAS1L, LASP1, LATS1, LBH, LCA5, LCMT1-AS2, LCP1, LCTL, LDAH, LDB1, LDHB, LDLRAD4, LEMD1, LEMD2,
LEMD3, LEO1, LFNG, LGALSL, LGR4, LHB, LHFPL2, LIFR, LIG1, LIMCH1, LIMK1, LIMS1, LIN28A, LIN52, LIN9, LINC00112, LINC00189, LINC00261, LINC00303, LINC00339, LINC00395, LINC00452, LINC00467, LINC00469, LINC00479,
LINC00484, LINC00540, LINC00561, LINC00642, LINC00668, LINC00670, LINC00837, LINC00838, LINC00862, LINC00906, LINC00907, LINC00921, LINC00941, LINC00964, LINC01082, LINC01097, LINC01101, LINC01124, LINC01152, LINC01198, LINC01206, LINC01227, LINC01233, LINC01234, LINC01271,
LINC01275, LINC01300, LINC01331, LINC01343, LINC01350, LINC01366, LINC01410, LINC01414, LINC01465, LINC01484, LINC01499, LINC01508, LINC01547, LINC01555, LINC01581, LINC01603, LINC01605, LINC01623, LINC01625, LINC01627, LINC01716, LINC01730, LINC01780, LINC01800, LINC01844,
LINC01852, LINC01871, LINC01906, LINC01923, LINC01925, LINC01960, LINC01962, LINC01989, LINC02026, LINC02192, LINC02201, LINC02202, LINC02280, LINC02375, LINC02387, LINC02404, LINC02406, LINC02408, LINC02418, LINC02443, LINC02453, LINC02461, LINC02476, LINC02534, LINC02579,
LINC02583, LINC02596, LINC02613, LINC02617, LINC02669, LINC02709, LINC02719, LINC02734, LINC02737, LINC02739, LINC02756, LINC02774, LINC02803, LINC02841, LINC02848, LINC02868, LINC02873, LINC02901, LINC02947, LINC02955, LINC02971, LINC02983, LINC03014, LINC03015, LINC03041,
LINC03099, LINC03122, LINC03146, LIPH, LIX1, LIX1L-AS1, LLGL1, LLGL2, LMAN1, LMAN1L, LMAN2, LMAN2L, LMBRD1, LMCD1, LMF2, LMLN, LMNA, LMO2, LMO4, LMO7, LMO7-AS1, LNC-LBCS, LNCHR1, LNPEP, LNX1,
LOC100128093, LOC100129434, LOC100271832, LOC100419073, LOC100420879, LOC100421259, LOC100421330, LOC100505942, LOC100506235, LOC100506444, LOC100506869, LOC100507250, LOC100533727, LOC100533787, LOC101927143, LOC101927702, LOC101927798, LOC101928053, LOC101928253, LOC101928254, LOC101928450, LOC101929268, LOC101929408, LOC101929457, LOC101929566,
LOC101929718, LOC101930276, LOC102723831, LOC105274304, LOC105369728, LOC105370047, LOC105370061, LOC105370769, LOC105371083, LOC105371143, LOC105371574, LOC105371899, LOC105372430, LOC105372480, LOC105372710, LOC105372753, LOC105373346, LOC105373888, LOC105374593, LOC105374971, LOC105375483, LOC105375743, LOC105375875, LOC105376429, LOC105376805,
LOC105377134, LOC105379109, LOC107985532, LOC107986281, LOC107986453, LOC107986822, LOC112267992, LOC124900219, LOC124900256, LOC124900275, LOC124900291, LOC124900297, LOC124900316, LOC124900328, LOC124900426, LOC124900433, LOC124900436, LOC124900439, LOC124900448, LOC124900476, LOC124901020, LOC124901355, LOC124901509, LOC124902045, LOC124902062,
LOC124902108, LOC124902453, LOC124902769, LOC124902860, LOC124903372, LOC124903629, LOC124903956, LOC124904806, LOC124905013, LOC124905268, LOC124906209, LOC124906551, LOC124907978, LOC127814295, LOC284798, LOC391713, LOC644335, LOC645967, LOC93429, LONP1, LONRF1, LOXL2, LPAR2, LPAR6, LPCAT1,
LPCAT4, LPIN1, LPP, LPP-AS2, LRCH4, LRFN4, LRIF1, LRIG2, LRIG3, LRIT3, LRMDA, LRP2BP, LRP2BP-AS1, LRP3, LRP4-AS1, LRP6, LRP8, LRRC2-AS1, LRRC27, LRRC37A17P, LRRC37A3, LRRC37A5P, LRRC37B, LRRC4, LRRC41,
LRRC43, LRRC46, LRRC49, LRRC52-AS1, LRRC69, LRRC7, LRRC78P, LRRC8A, LRRFIP2, LRRIQ1, LRSAM1, LSG1, LSM14A, LSM14B, LSM5, LTA4H, LTAP1, LTBR, LTC4S, LTN1, LTO1, LUC7L2, LUC7L3, LUCAT1, LUZP1,
LUZP2, LY6K, LY6S-AS1, LYL1, LYN, LYPD1, LYRM2, LYRM7, LZIC, LZTS1, LZTS2, LZTS3, MAB21L3, MACC1-OT1, MACF1, MACROD1, MACROH2A1, MAD1L1, MAF1, MAG, MAGI1, MAIP1, MAJIN, MALAT1, MAML1,
MAN1C1, MAN2B1, MAN2C1, MANBAL, MANEAL, MANF, MANSC1, MAP1B, MAP1LC3B, MAP2, MAP2K3, MAP2K4P1, MAP2K5, MAP2K5-DT, MAP2K6, MAP2K7, MAP3K12, MAP3K7CL, MAP4K1, MAP4K1-AS1, MAP4K3-DT, MAP4K4, MAP6D1, MAP7D1, MAPDA,
MAPK10, MAPK1IP1L, MAPK8, MAPRE2, MARCHF10-AS1, MARCHF7, MARCHF9, MARCKS, MARF1, MARK2, MARK3, MARK4, MARVELD3, MAS1, MAST2, MAST4, MAT2B, MATCAP1, MATCAP2, MATN3, MATR3, MB21D2, MBD1, MBD2, MBD5,
MBL1P, MBP, MBTPS2, MCC, MCCC1, MCEE, MCF2L, MCF2L2, MCM10, MCM3AP, MCM5, MCM8, MCMBP, MCOLN1, MCRIP2, MCTS1, MDC1, MDGA2, MDK, MDM2, MEA1, MED1, MED12, MED13, MED13L,
MED18, MED19, MED23, MED24, MED25, MED6, MEG3, MEIS1, MEIS2, MEMO1P4, MEPCE, MERTK, MESD, MEST, METAP1D, Metazoa_SRP, METTL15, METTL15P3, METTL16, METTL25, METTL26, METTL2A, METTL2B, METTL3, METTL4,
METTL9, MEX3A, MEX3C, MEX3D, MFAP3, MFAP5, MFF, MFF-DT, MFN1, MFN2, MFSD11, MFSD6, MGAT1, MGAT3, MGAT4A, MGAT5B, MGC12916, MGLL, MGME1, MGST2, MGST3, MIA, MIA3, MIAT, MICAL2,
MICAL3, MICU1, MICU2, MID1, MIDEAS, MIDN, MIEN1, MIF, MIGA1, MIR106AHG, MIR1207, MIR124-1HG, MIR1283-2, MIR1289-1, MIR130AHG, MIR148A, MIR17HG, MIR181C, MIR181D, MIR1827, MIR187, MIR191, MIR200CHG, MIR205HG, MIR2117HG,
MIR219A2HG, MIR301B, MIR302A, MIR302C, MIR302CHG, MIR302D, MIR3124, MIR3139, MIR3146, MIR3147, MIR3147HG, MIR3166, MIR3188, MIR320A, MIR320C1, MIR326, MIR3622B, MIR3659, MIR365BHG, MIR367, MIR3681HG, MIR3686, MIR371A, MIR372, MIR374B,
MIR374C, MIR378D2HG, MIR3912, MIR3913-1, MIR3926-2, MIR3928, MIR421, MIR425, MIR4259, MIR4289, MIR4300HG, MIR4425, MIR4437, MIR4521, MIR4522, MIR4650-1, MIR4681, MIR4780, MIR504, MIR512-1, MIR512-2, MIR518A1, MIR5195, MIR548AL, MIR548AU,
MIR548I2, MIR570, MIR584, MIR6124, MIR616, MIR635, MIR6503, MIR6715A, MIR6754, MIR6784, MIR6853, MIR9-1HG, MIR9-3HG, MIR99AHG, MIRLET7I, MIRLET7IHG, MITD1, MIX23, MKKS, MKLN1, MKLN1-AS, MKRN1, MKRN2, MKRN2OS, MKRN3,
MLEC, MLH1, MLLT1, MLPH, MMADHC, MME, MMP15, MMP2, MMRN2, MMS19, MNAT1, MNMIP1, MOGAT2, MOK, MON1A, MORC3, MORF4L1, MORN1, MORN4, MOV10, MPC2, MPDU1, MPDU1-AS1, MPHOSPH10, MPI,
MPIG6B, MPLKIP, MPO, MPP1, MPP7, MPRIP, MRFAP1L1, MRGPRG-AS1, MRLN, MRM3, MRPL1, MRPL10, MRPL13, MRPL16, MRPL17, MRPL20, MRPL20-AS1, MRPL21, MRPL3, MRPL30, MRPL33, MRPL34, MRPL35, MRPL36, MRPL37,
MRPL39, MRPL40, MRPL44, MRPL45, MRPL46, MRPL47, MRPL48, MRPL50, MRPL51, MRPL52, MRPS10, MRPS11, MRPS12, MRPS14, MRPS15, MRPS18C, MRPS27, MRPS28, MRPS30, MRPS30-DT, MRPS31, MRPS31P5, MRPS34, MRPS35, MRPS7,
MRPS9-AS2, MRTFA, MS4A12, MS4A3, MS4A4A, MSANTD4, MSC, MSH2, MSH6, MSI1, MSI2, MSL2, MSMO1, MSRA, MST1, MSX2, MT-CYB, MT-ND3, MT-ND4, MT-ND4L, MT-RNR1, MT-TF, MT-TG, MT-TL1, MT-TR,
MTA2, MTA3, MTAP, MTBP, MTCH2, MTCO1P11, MTCO1P12, MTCO1P20, MTCO1P23, MTCO1P38, MTCO1P45, MTCO1P52, MTCO1P54, MTCO1P9, MTCO2P20, MTCO3P12, MTCO3P2, MTDH, MTDHP4, MTERF4, MTF2, MTHFD2L, MTHFR, MTIF2, MTMR4,
MTMR8, MTMR9, MTND5P11, MTND5P20, MTO1, MTOR, MTOR-AS1, MTRF1, MTSS1, MTUS1, MTX1, MTX3, MUC4, MVB12B, MXRA7, MYADM, MYBL2, MYDGF, MYEF2, MYH15, MYH7B, MYH9, MYL3, MYL6, MYLK3,
MYNN, MYO10, MYO15A, MYO18A, MYO1B, MYO1B-AS1, MYO3B, MYO3B-AS1, MYO5C, MYO9A, MYORG, MYRFL, MYT1L, N4BP2L2, NAA15, NAA16, NAA60, NAALADL2, NACA, NACA4P, NADK, NADSYN1, NAGPA, NANOG, NANS,
NAPB, NAPEPLD, NARF, NARF-AS2, NARS1, NASP, NAT16, NAV1, NAV2, NBAS, NBEAL1, NBN, NBPF11, NBPF12, NBPF3, NBR1, NCAPD2, NCAPD2P1, NCAPH2, NCBP2, NCBP2AS2, NCBP3, NCDN, NCEH1, NCKAP1L,
NCLN, NCOA3, NCOA4, NCOA5, NCOA7, NCOR1, NCSTN, NDC80, NDE1, NDRG3, NDST1, NDUFA13, NDUFA2, NDUFA3, NDUFA5, NDUFA9, NDUFAF1, NDUFAF3, NDUFAF8, NDUFB3, NDUFB5, NDUFC1, NDUFC2, NDUFC2-KCTD14, NDUFS1,
NDUFS2, NDUFS3, NDUFS4, NDUFS6, NDUFS7, NDUFS8, NEBL, NECAP1, NEDD4L, NEK9, NELFA, NELFB, NELFCD, NELL2, NEMF, NES, NEU3, NEU4, NFASC, NFE2, NFE2L1, NFE2L2, NFIA, NFIB, NFKBIB
